Organism: Homo sapiens
Source: Alliance of Genome Resources disease annotations
Evidence codes: IAGP association of genotype and phenotype

Associated genes (1):
- MBD5 (methyl-CpG binding domain protein 5): implicated, IAGP

Disease: autosomal dominant intellectual developmental disorder 1
An autosomal dominant intellectual developmental disorder that has material basis in an autosomal dominant mutation of the MBD5 gene on chromosome 2q23.1.
Identifier: DOID:0070031
Synonyms: autosomal dominant mental retardation 1; autosomal dominant non-syndromic intellectual disability 1; intellectual disability, autosomal dominant 1; MBD5 associated neurodevelopmental disorder; MBD5-related condition; MRD1
Parent terms: is a autosomal dominant intellectual developmental disorder
